TG(20:1(11Z)/22:4(7Z,10Z,13Z,16Z)/20:5(5Z,8Z,11Z,14Z,17Z))
Homo sapiens, Harmonizome dataset HMDB Metabolites of Enzymes

Link: http://www.hmdb.ca/metabolites/HMDB50714
Set type: metabolite
Association: protein-metabolite associations by manual literature curation
Measurement: association by literature curation

Genes (34):
- CD36 (CD36 molecule (CD36 blood group))
- CPT1A (carnitine palmitoyltransferase 1A)
- CES1 (carboxylesterase 1)
- LIPF (lipase F, gastric type)
- APOE (apolipoprotein E)
- CPT2 (carnitine palmitoyltransferase 2)
- CETP (cholesteryl ester transfer protein)
- MOGAT1 (monoacylglycerol O-acyltransferase 1)
- CPT1B (carnitine palmitoyltransferase 1B)
- PNLIP (pancreatic lipase)
- MOGAT2 (monoacylglycerol O-acyltransferase 2)
- LIPC (lipase C, hepatic type)
- APOB (apolipoprotein B)
- MTTP (microsomal triglyceride transfer protein)
- DGAT1 (diacylglycerol O-acyltransferase 1)
- PNLIPRP2 (pancreatic lipase related protein 2 (gene/pseudogene))
- PLB1 (phospholipase B1)
- LIPG (lipase G, endothelial type)
- LPL (lipoprotein lipase)
- PNPLA4 (patatin like domain 4, phospholipase and triacylglycerol lipase)
- APOC3 (apolipoprotein C3)
- APOA5 (apolipoprotein A5)
- LIPA (lipase A, lysosomal acid type)
- DGAT2 (diacylglycerol O-acyltransferase 2)
- MGLL (monoglyceride lipase)
- LIPE (lipase E, hormone sensitive type)
- SLC27A1 (solute carrier family 27 member 1)
- APOA4 (apolipoprotein A4)
- PNLIPRP1 (pancreatic lipase related protein 1)
- MOGAT3 (monoacylglycerol O-acyltransferase 3)
- PNPLA3 (patatin like domain 3, 1-acylglycerol-3-phosphate O-acyltransferase)
- P4HB (prolyl 4-hydroxylase subunit beta)
- CEL (carboxyl ester lipase)
- APOA1 (apolipoprotein A1)
